Raf1 (Raf1 proto-oncogene, serine/threonine kinase)
Mus musculus, ChIP-Atlas target genes

Method: ChIP-seq peaks within 1 kb of the transcription start site, averaged over public experiments; at most 1,000 genes are listed

Genes ranked by mean peak score (1000):
Sspn, Rdm1, Gtf3c6, Eapp, Tex14, Tti2, Oasl1, Asmt, Poldip3, Calm2, H3c7, H2bc9, H3f3b, Polr2a, Raly, Grcc10, Tiparp, Klf5, H2bc6, H1f4, H3c6, Glul, Rps29, H4c17, Zfp512,
Srsf7, Ints6, H4f16, H2bc22, H2ac22, Sub1, Nabp1, Slc2a1, H3c15, H3c14, H2ac19, H2ac18, Cadm1, Slc30a6, Por, Aplp2, Scd2, Sugct, Styxl1, Mplkip, Mdh2, Lrp6, H2bc24, H2bc23, H2ac24,
H2ac23, Calm1, Taf4, Mtf2, Mat2a, H2bc18, H2bc4, H2ac6, Gsta4, Slc9a1, Wnk1, Zbtb37, Rbm14, Gm21992, Fus, Srsf5, H4c12, Tbx3, H4c11, Rsrp1, H2bc15, H2ac15, Tle4, Nufip2, H4c3,
Zfp998, Anp32e, Ndufc2, Taf13, H2bc12, H2ac12, Zc3h10, Rnd3, H2az1, Ing1, Itpr1, Taf5, Jpt1, Hexim1, Slbp, Khsrp, H4c14, 2410002F23Rik, H2ax, H1f2, Ephb3, Atad2, Dapk3, Zfand5, Zbtb44,
Arid5a, Arrdc2, Atp1b3, Hmgb1, Hes1, Ube3b, Kdm5b, Kctd10, Hsp90ab1, Fpgs, Arl15, Alyref2, Zwint, Rpl3, Arl6ip1, Spry2, H4c18, H2bc8, H2ac8, Ccne1, H2bc7, H2ac7, Cdk12, Btg1, Wdr76,
Rps20, Rnf34, Mfap1a, Tex19.1, Rpl7, Flvcr1, Rpl7l1, H3c10, H2bc13, H2ac13, Dynlt1b, Pold2, Hspa5, Polg2, Klf10, Khdrbs1, Cd164, Ier5l, Map2k2, Nucleolin, Med21, Dctn6, Zfand2a, Ppie, Ubb,
Tank, Scamp3, Ppp1r10, Mrps18b, Tfrc, Hnrnpab, Sumf2, Pim3, H1f3, Csrnp2, Galnt10, B230219D22Rik, 4930550C14Rik, Tra2b, Rps9, Zfp996, Pkm, Ddx5, Cep95, Klf6, Utp14b, Acsl3, Tkt, H4c8, H4c4,
Marcksl1, Hnrnpa2b1, Cbx3, Tob1, Slc35a3, Paip2b, Tsnaxip1, Ranbp10, Malsu1, 1700066M21Rik, Ulk1, Rhbdd3, Ppm1g, Ewsr1, Eci1, Rad23a, Pim1, Enc1, Pik3r3, Eif4g2, Cisd2, B4galt3, H4c1, Atf4, Clta,
Bcl2l11, Rplp0, Gpx1, Azin1, Mrps7, Gga3, Zfp36l1, Rnf4, Pcna, Gfpt2, 1110004F10Rik, Wsb1, Slc3a2, Insig1, Cfl1, Btbd10, Amdhd2, Clp1, H2bc21, H2ac21, H2ac20, Scfd1, Sf3b1, Dynll2, Clcn4,
Trap1a, Hk2, Mlec, Arl4d, Acly, Tra2a, Ccnyl1, Tmbim6, H4c6, Ss18, Snrnp70, Nasp, H3c2, Fam53c, Etv5, Dhx9, Sapcd2, Rnf32, Ier5, Amd2, Amd1, Phb1, Socs3, Pabpc1, Anapc1,
Nanp, Ehmt1, Sfpq, Jtb, H4c9, Tnrc6b, Rnf146, Mysm1, Ier2, Ksr2, H3c11, Cks2, Tsc1, Ociad1, Mcu, Kdm5c, H3c13, H2ac10, Eif3e, Tuba1c, Dnajc8, Baiap2, Atp5if1, Uchl1, Nid2,
Gm6871, Dusp1, Dmxl1, Carhsp1, Vma12, Ssbp1, Poldip2, Rpl26, Rpl10, Rabl3, Hsp90aa1, Gtf2e1, Tubgcp5, Tubb6, Tsc22d1, Hspb1, Cth, Smtn, Smg5, Rpl37a, Msh4, H3c3, Actr3, Washc4, Ubtf,
Rnf225, Fdxr, Chka, Psmb2, H4c2, Ankle1, Polk, Phf14, Coxfa4, Cert1, Btaf1, Ywhag, Vipas39, Rps27rt, Rpl41, Rab13, Ptbp1, Cox6b2, Ahsa1, Tsg101, Tmed9, Scn8a, Riok2, Primpol, Mmaa,
Kpna2, Casp3, Zwilch, Sap130, Rsf1, Rpl4, Ppp1r2, Hif1a, Ctsl, Aamdc, Smad7, Hnrnpm, Asph, Sfr1, Rps14, Rpl36al, Nxf1, Mgat2, Taf1d, Sphk2, Rpl18, Ppp2r5a, Nptx2, H2bc11, H2ac11,
Dppa5a, Ccdc88a, Bkgd, Srebf2, Rmi1, Hnrnpk, Gtf2a1, Ganab, Fos, Uqcrb, Rpl10a, Pex12, Pdia6, Mapk14, Gpatch8, Ramacl, Fbxo31, Bzw2, Ankmy2, Ppat, Paics, Fbrsl1, Eloc, Atp5mc1, Zfp57,
Zfp397, Srsf4, Hnrnpc, Fkbp5, B3galt4, Arl4a, Snrpb, Sart1, Rabl6, Rabep1, Nfat5, Mrpl49, Hsd17b12, Fau, Cox5a, Acad12, Rpl18a, Ranbp3, Nup107, H3c8, Gtf2b, Gm19428, Gcsh, Zfp141, Dhx30,
Atg14, Zfp94, Txndc12, Tbc1d7, Sin3b, Sart3, Mccc2, Lrpap1, Iscu, Gtf3c3, Gprin1, Caprin2, Btf3l4, Zfp975, Slc16a1, Rbm38, Ndufs2, Mkrn3, Gabpb2, Cdh1, Arhgef17, Ubl7, Notch2, Lin9, Csnk1a1,
Cdkal1, Bcl10, Snapc5, Rapgef6, Ggcx, Epha2, Cavin1, Rpl5, Prkcsh, Ctnnb1, Odad3, Zmat2, Ski, Rrbp1, Pfdn2, Pbld2, Nit1, Ip6k1, Ints14, Ifrd1, Hnrnph3, Atp1a1, Ahctf1, Txnip, Slc7a5,
Rpl9, Nop14, Lias, L1td1, Krcc1, Grk4, Eif6, Alg1, Trim52, Tmem131, Sf3b3, Sertad1, Mrpl1, H2bc3, Cog4, Tmem209, Ssmem1, Spg11, Rps15, Prdx3, Dctpp1, Ccnb1ip1, Uba3, Trmt10a, Tmem165,
Slc25a3, Rpl11, Mttp, Mapk8ip3, Top1, Rnf149, Ppp1r15a, Plekha4, Npm1, Hnrnph1, Gm14322, Fam43a, Clasp1, Znfx1, Zfp207, Ubr4, Tnks2, Sod1, Orc2, Msh6, Ube2f, Son, Rps19, Prkdc, Ppp1r8,
Pcf11, Mcm4, Impa2, Hspa12a, H3c1, Gart, Errfi1, Eno4, Odad4, Sirt1, Rb1cc1, Rad54l2, Qrich1, Ppp2r5d, Ncapg, Mrps22, Mdk, Lrrc9, Gadd45gip1, Exosc8, Camk2d, Bbs2, Alg5, Agk, Zkscan1,
Usp53, Traf7, Tjp2, Rtbdn, Neu3, Chmp2a, Zfp936, Vegfa, Tubb4b, Slc25a4, Sec62, Rassf3, Rad50, Pradc1, Mob1b, Kdm4d, Phaf1, Cwc15, Cct7, Ccng1, Arrdc3, Tomm40, Tdp2, Rps21, Rbl1,
Rab6a, Psma2, Mrpl32, Mars2, Mageb3, Ctdspl2, Commd6, Atxn2, Acot13, Zfp982, Zc3hc1, Nsf, Ints2, Canx, Apc, Bltp2, Smim30, Taf4b, Ppp4r2, Id1, H3c4, H1f5, Tuba4a, Trim23, Trappc13,
Shld3, Ppp1r12a, Nsfl1c, Mrps31, Irf2bp2, Hax1, Etnk1, Ccnt2, Rps4x, Rps17, Nudt1, Mrpl9, Mrfap1, Gadd45b, Tex9, Sesn2, Oip5, Nusap1, Ndufb1, Fkbp4, Cpsf2, Zc3h4, Trp53inp1, Tpi1, Rwdd1,
Rbm25, Ptpa, Ndufa6, H2bc1, H2ac1, Gosr1, Gnai3, Gm27021, Epn1, Emc8, Crat, Cox4i1, Anln, Matcap2, Zc3h8, Upf2, Tigar, Smc3, Slc5a3, Rps24, Mrps6, Kif23, Dph7, Calu, Rps6,
Ndufc1, Mtln, Ifitm2, Clptm1, Adpgk, 2510002D24Rik, Serpini1, Relch, Ppil4, Pnp, Plekhf2, Pign, Pdcd10, Msh2, Large1, Edc4, Ddx39b, Coq3, Tmsb10, Taf6, Nus1, Mapk1, Fnbp4, Cnpy4, Vamp1,
Tars1, Spry4, Sfi1, Ptcd2, Pnn, Pgam5, Mrps27, Kpna4, Hnrnpa0, Eif5a, Tmem123, Stil, Rnaset2b, Rnaset2a, Rab3ip, Elp6, Actb, 2210016L21Rik, Pmpca, Lgr4, Kif18b, Kdm4c, Entr1, Dtd2, Ctc1,
Calm3, Zfp346, Usp36, Thoc3, Srsf6, Rpl28, Ndfip1, Gpr19, Cox7a2, Vps25, Rpl8, Otub1, Nr4a1, Nars2, Nanog, Myl12a, Gramd2a, Dot1l, Zfp599, Ubap1, Rpsa, Prdm9, Mtch2, Kbtbd6, Sack1d,
Extl1, Cited2, Chchd2, Cep55, Zfp955a, Rraga, Pnrc2, Gpx4, Dbt, Wdr20, Utp15, Tor1aip2, Tmem87b, Tmem242, Tmem143, Syngr4, Pan3, Cspp1, Cops5, Ankra2, Cripto, Skp1, Psmd7, Pdap1, Incenp,
Eef1ece2, Eef1akmt4, Dnajc11, Bud31, Birc6, Alg3, Ulk2, Trmo, Simc1, Rps13, Rbm39, Rab33b, Pym1, Pdlim7, Paxip1, Utp3, Ttc9c, Tpp1, Scp2, Rpp30, Rbmxl2, Rab5b, Prpf40a, Ppp2r5e, Npas4,
Naa16, Mylip, Hnrnpul2, Glra1, Fem1c, Cox10, Cdc37l1, Atp5me, Arl6ip6, Actr6, Trp53rka, Stx12, Sos1, Rps2, Rps10, Prpf3, Paf1, Med29, Jrk, Spns1, Nat10, Mest, Gemin6, Eif3a, Donson,
Dnajb1, Cltc, Cdc25c, Brca2, Akap1, Zfp985, Zfp800, Zdhhc3, Tmem175, Prc1, Nsrp1, Mphosph6, Mettl2, Gak, Fam53a, Exosc7, Cenpt, Aldoa, Usp21, Txn1, Szrd1, Srd5a1, Selenot, Nsun2, Mrps35,
Eif3b, Psmc6, Pcif1, Atp6v0a1, Zc3h6, Tgds, Tefm, Klf7, Fscn1, Bclaf1, Srp54c, Srp54b, Slc25a39, Rtf1, Proser3, Ppcdc, Pik3r1, Oga, Kcnc3, Hspb6, Hhex, Gbx2, Eno1, Alg6, Mesd,
Ggps1, Exoc4, Atat1, Arid4b, Timm21, Sdha, H1f1, Fbxo15, Ddx46, Ccdc127, C1qbp, Alg8, Upf1, Uba2, Mybl1, Msantd5, 1810009A15Rik, Tigd5, Snx5, Rps27a, Mgme1, Gclc, Erf, Eef1d, Clhc1,
Ankrd11, Zfp759, Xrcc5, Uchl5, Slc35a5, Setd5, Rpl13, Ro60, Pigq, Morc2a, Kidins220, Kansl1, Immp1l, Hacd2, Gnpda2, Fzd5, Etfdh, Etaa1, Elp4, Chek1, C330018D20Rik, Atg3, 4930579G24Rik, Zfp97, Tmem205,
Tmco1, Kctd5, Ccdc159, Cbl, Ttc14, Trir, Rpl27a, Rad1, Polr2g, Brix1, Bcl2l13, Abi1, Uqcrh, Trim24, Tmpo, Prpf38a, Prmt5, Orc1, Lrrc41, Gnai2, Ash2l, Usp37, Snrpd1, Slc31a1, Golm2,
Fkbp15, Cnot9, Arih2, Rrp36, Pitpnb, Fam13b, Rpap1, Phc1, Nmd3, Man2c1, Magi3, Ccnl1, Tmem14c, Rpl36a, Lman1, Exo5, Wdr43, Slc25a33, Prdm10, Ints5, Hnrnpa1, Eef2, Cbx5, Zdhhc6, Vti1a,
Utp25, Pip4k2c, Rptor, Rbm34, Eif4h, Appbp2, Skic8, Wdr4, Wbp11, Samd8, Map2k4, Lrif1, Lipt2, Fam204a, BC049715, Ube2n, Scaper, Zfp622, Taf7, Stk11, Mpv17, Max, Rfwd3, Aldh3a2, Ppp4r3b,
Lsm1, Hspa4, Hmga1b, Hmga1, Ccnf, Bag4, Actn4, Wipi2, Wdr82, Tbc1d20, Rps26, Rbm3, Wwp1, Luzp1, Gtf2a2, Epc1, Crlf3, Zfp825, Rnf169, Kat6a, Herc2, Tektip1, Nmt1, Mpp7, Eed,
Tmem230, Rack1, Prdx1, Peli1, Mob4, Matr3, BC005537, Zfp157, Tspan13, Stk31, Stag3, Sap25, Nudcd1, Lrch3, Hsd17b7, Gpc2, Eny2, Atxn2l, Wasf1, Rrm1, Dctn4, Cdc40, Lsm14b, Hars1, Hars2
